GO term: acrolein reductase activity
Species: Arabidopsis thaliana
Database: Gene Ontology annotations
Description: Catalysis of the reaction: propanal + NADP+ = acrolein + NADPH + H+.
Identifier: GO:0102232
Parent terms: is a oxidoreductase activity, acting on the CH-CH group of donors, NAD or NADP as acceptor
Aspect: molecular function
Evidence codes: IDA direct assay; IEA electronic annotation

Genes annotated directly (1):
- AOR (Oxidoreductase, zinc-binding dehydrogenase family protein): enables, IDA PMID:21169366; IEA
